# aspirin-induced asthma

Organism: Homo sapiens
Source: Harmonizome dataset GWASdb SNP-Phenotype Associations
Set type: phenotype
Association: gene-phenotype associations by manual GWAS curation
Measurement: genetic association by data aggregation from genome-wide association and other genetic association studies

A type of asthma in which aspirin and other nonsteroidal anti-inflammatory drugs (NSAIDs) that inhibit cyclooxygen-ase 1 (COX-1) exacerbate bronchoconstriction. (Human Phenotype Ontology, HP_0012042)

Genes (21):
- SBF1 (SET binding factor 1)
- HLA-DPB1 (major histocompatibility complex, class II, DP beta 1)
- SGSM1 (small G protein signaling modulator 1)
- DCBLD2 (discoidin, CUB and LCCL domain containing 2)
- DCAF4 (DDB1 and CUL4 associated factor 4)
- HLA-DPA1 (major histocompatibility complex, class II, DP alpha 1)
- TSC1 (TSC complex subunit 1)
- FILIP1 (filamin A interacting protein 1)
- CEP68 (centrosomal protein 68)
- LRRC43 (leucine rich repeat containing 43)
- CIITA (class II major histocompatibility complex transactivator)
- PDZD2 (PDZ domain containing 2)
- CD55 (CD55 molecule (Cromer blood group))
- ENPP5 (ectonucleotide pyrophosphatase/phosphodiesterase family member 5)
- AK8 (adenylate kinase 8)
- ZFYVE1 (zinc finger FYVE-type containing 1)
- DCDC2 (doublecortin domain containing 2)
- C6 (complement C6)
- HACL2 (2-hydroxyacyl-CoA lyase 2)
- RBM25 (RNA binding motif protein 25)
- MEIS1 (Meis homeobox 1)

Link: http://jjwanglab.org/gwasdb/gwasdb2/gwasdb2/go_trait/HP:0012042
